MP_DECREASED_IGA_LEVEL
Mus musculus, MSigDB 2026.2.Mm, Mammalian Phenotype Ontology

less than normal immunoglobulin class A level

Exact source: MP:0001807

Members (60):
Adgrg3 Aicda Atp11c Bach2 Batf Bst1 Card11 Ccl28 Ccr10 Ccr6 Cd19 Cd207 Cd40 Cd40lg Cd79b Cd83 Cyp7b1 Dll1 Ercc6l2 Gcnt3 Hoxc4 Icos Icosl Ifng Igha
Ighm Il21r Il23a Il5ra Il6 Il6st Lig4 Lta Ltb Madcam1 Map3k14 Nfkb1 Nfkb2 Nfkbia Niban3 Parp14 Pax5 Pigr Pik3cd Pou2af1 Pvr Rag2 Rela Rif1 Sh3bp2
Sharpin Son Sppl2a St6galnac2 Stat6 Tnf Tnfrsf13b Tnfsf13 Usp12 Zfp574
